Compound: BEXAROTENE
Species: Homo sapiens
Database: DGIdb

Targets (10):
- MAPK8 (mitogen-activated protein kinase 8): NCI
- RXRB (retinoid X receptor beta): agonist; ChEMBL, GuideToPharmacology, TALC, TEND, TdgClinicalTrial
- RXRG (retinoid X receptor gamma): agonist; ChEMBL, GuideToPharmacology, TALC, TEND, TdgClinicalTrial
- PPARG (peroxisome proliferator activated receptor gamma): inhibitor; GuideToPharmacology
- NR1I2 (nuclear receptor subfamily 1 group I member 2): PharmGKB
- KAT2A (lysine acetyltransferase 2A): DTC
- BLM (BLM RecQ like helicase): DTC
- NR1H3 (nuclear receptor subfamily 1 group H member 3): DTC
- RXRA (retinoid X receptor alpha): agonist; ChEMBL, DTC, GuideToPharmacology, TALC, TEND, TTD, TdgClinicalTrial
- USP1 (ubiquitin specific peptidase 1): DTC
